microRNA set: inner dynein arm assembly (GO:0036159)
Species: Mus musculus
Database: miEAA, GO Annotations indirect mature

microRNAs (15):
mmu-miR-297b-5p mmu-miR-466p-5p mmu-miR-466d-5p mmu-miR-297c-5p mmu-miR-466l-5p mmu-miR-434-3p mmu-miR-466e-5p mmu-miR-1198-5p mmu-miR-511-3p mmu-miR-466k mmu-miR-1199-5p mmu-miR-466a-5p mmu-miR-1187 mmu-miR-466i-5p mmu-miR-297a-5p
